cryptococcosis
Rattus norvegicus, Rat Genome Database disease ontology annotations

An opportunistic mycosis that results in fungal infection and has material basis in Cryptococcus neoformans or Cryptococcus gattii.

Identifier: DOID:12053
Synonyms: Busse-Buschke's disease; cryptococcal infection; cryptococcoses; European cryptococcosis; torula; Toruloses
Parent terms: is a fungal infectious disease; is a opportunistic mycosis
Child terms with annotated genes: cryptococcal meningitis (3)
Evidence codes: IEP expression pattern; ISO sequence orthology

Genes annotated directly (11):
- Il4r (interleukin 4 receptor): ISO PMID:18954266
- Chia (chitinase, acidic): IEP PMID:18482441
- Sftpc (surfactant protein C): ISO PMID:27596810
- Il33 (interleukin 33): ISO PMID:27596810
- Il23a (interleukin 23 subunit alpha): severity, ISO PMID:16393998; ISO PMID:22342846
- Marco (macrophage receptor with collagenous structure): disease progression, ISO PMID:28298522
- Cxcl15 (C-X-C motif chemokine ligand 15): ISO PMID:27596810
- Btk (Bruton tyrosine kinase): exacerbates, ISO PMID:23820392
- Cd40 (CD40 molecule): treatment, ISO PMID:16552046
- Ccl2 (C-C motif chemokine ligand 2): ISO PMID:11714821
- Cd86 (CD86 molecule): ISO PMID:16790753

Further genes annotated to more specific terms (3):
- Mbl2 (mannose binding lectin 2)
- Pdcd1 (programmed cell death 1)
- Cd274 (CD274 molecule)
